# site of DNA damage (GO:0090734)

Organism: Homo sapiens
Source: miEAA, GO Annotations indirect mature

microRNAs (753):
hsa-miR-6735-5p, hsa-miR-548ah-5p, hsa-miR-6807-5p, hsa-miR-3927-3p, hsa-miR-4719, hsa-miR-4438, hsa-miR-548ar-5p, hsa-miR-663a, hsa-miR-548i, hsa-miR-6744-3p, hsa-miR-548ak, hsa-miR-4698, hsa-miR-4688, hsa-miR-7515, hsa-miR-512-3p, hsa-miR-6831-5p, hsa-miR-340-5p, hsa-miR-10a-5p, hsa-miR-548ay-3p, hsa-miR-3120-3p, hsa-miR-1207-3p, hsa-miR-6826-5p, hsa-let-7g-5p, hsa-miR-3162-5p, hsa-miR-4436b-5p,
hsa-miR-4746-5p, hsa-miR-6778-5p, hsa-miR-450a-1-3p, hsa-miR-148a-3p, hsa-miR-15a-5p, hsa-miR-378b, hsa-miR-4724-5p, hsa-miR-4524b-3p, hsa-let-7a-2-3p, hsa-miR-541-3p, hsa-miR-4757-5p, hsa-miR-520a-3p, hsa-miR-6510-3p, hsa-miR-3652, hsa-miR-1908-5p, hsa-miR-6821-3p, hsa-miR-6825-5p, hsa-miR-219b-5p, hsa-miR-520g-3p, hsa-miR-2052, hsa-miR-4781-5p, hsa-miR-128-3p, hsa-miR-548x-3p, hsa-miR-5690, hsa-miR-2113,
hsa-miR-4643, hsa-miR-5681b, hsa-miR-562, hsa-miR-6787-3p, hsa-miR-3180, hsa-miR-5011-5p, hsa-miR-548f-5p, hsa-miR-589-3p, hsa-miR-27a-3p, hsa-miR-378a-5p, hsa-miR-3622b-5p, hsa-miR-6809-5p, hsa-miR-3646, hsa-miR-499a-3p, hsa-miR-101-3p, hsa-miR-219a-1-3p, hsa-miR-3941, hsa-miR-4673, hsa-miR-4295, hsa-miR-548ag, hsa-miR-4732-5p, hsa-miR-575, hsa-miR-6857-5p, hsa-miR-329-3p, hsa-miR-193b-3p,
hsa-miR-93-5p, hsa-miR-6878-3p, hsa-miR-4781-3p, hsa-miR-6830-3p, hsa-miR-6734-5p, hsa-miR-361-3p, hsa-miR-548d-5p, hsa-miR-574-5p, hsa-miR-378j, hsa-miR-345-5p, hsa-miR-4476, hsa-miR-3611, hsa-miR-491-5p, hsa-miR-1229-3p, hsa-miR-6890-3p, hsa-miR-4455, hsa-miR-3614-5p, hsa-miR-4670-3p, hsa-miR-4676-5p, hsa-miR-5588-3p, hsa-miR-466, hsa-miR-548ai, hsa-miR-143-3p, hsa-miR-339-5p, hsa-miR-875-3p,
hsa-miR-940, hsa-miR-370-5p, hsa-miR-3151-5p, hsa-miR-6773-3p, hsa-miR-1910-3p, hsa-miR-4756-5p, hsa-miR-4789-3p, hsa-miR-651-3p, hsa-miR-129-2-3p, hsa-miR-185-5p, hsa-miR-511-5p, hsa-miR-1277-5p, hsa-miR-3913-5p, hsa-miR-548aq-5p, hsa-miR-1180-5p, hsa-miR-2115-3p, hsa-miR-3187-5p, hsa-miR-6743-5p, hsa-miR-4668-5p, hsa-miR-4768-3p, hsa-miR-6893-3p, hsa-miR-1470, hsa-miR-6088, hsa-miR-34a-5p, hsa-miR-873-5p,
hsa-miR-4753-5p, hsa-miR-6881-3p, hsa-miR-122-5p, hsa-miR-3663-5p, hsa-miR-23a-5p, hsa-miR-3158-5p, hsa-miR-650, hsa-miR-708-5p, hsa-miR-6086, hsa-miR-3612, hsa-miR-181b-5p, hsa-let-7e-5p, hsa-miR-3927-5p, hsa-miR-6772-5p, hsa-miR-1246, hsa-miR-5091, hsa-miR-6758-5p, hsa-miR-6858-3p, hsa-miR-216b-5p, hsa-miR-3189-3p, hsa-miR-302c-3p, hsa-miR-874-3p, hsa-miR-6779-5p, hsa-miR-616-5p, hsa-miR-150-5p,
hsa-miR-624-3p, hsa-miR-4691-5p, hsa-miR-3162-3p, hsa-miR-1252-3p, hsa-miR-302a-3p, hsa-miR-4646-5p, hsa-miR-3666, hsa-miR-24-3p, hsa-miR-3140-3p, hsa-miR-222-3p, hsa-miR-4635, hsa-miR-6834-5p, hsa-miR-504-3p, hsa-miR-6795-3p, hsa-miR-935, hsa-miR-3934-3p, hsa-miR-6887-3p, hsa-miR-4775, hsa-miR-6513-5p, hsa-miR-767-3p, hsa-miR-6789-5p, hsa-miR-26b-5p, hsa-miR-3689b-3p, hsa-miR-590-3p, hsa-miR-4469,
hsa-miR-30a-5p, hsa-miR-579-3p, hsa-miR-6720-3p, hsa-miR-342-3p, hsa-miR-4650-3p, hsa-miR-223-5p, hsa-miR-130b-5p, hsa-miR-519c-3p, hsa-miR-4500, hsa-miR-5189-3p, hsa-miR-548g-5p, hsa-miR-6863, hsa-miR-588, hsa-miR-4524a-3p, hsa-miR-450a-5p, hsa-miR-1324, hsa-miR-19a-5p, hsa-let-7a-5p, hsa-miR-548b-3p, hsa-miR-520d-3p, hsa-miR-5093, hsa-miR-3123, hsa-miR-362-3p, hsa-miR-5010-3p, hsa-miR-1294,
hsa-miR-449b-5p, hsa-miR-6891-5p, hsa-miR-8066, hsa-miR-16-1-3p, hsa-miR-5683, hsa-miR-520d-5p, hsa-miR-6501-3p, hsa-miR-372-3p, hsa-miR-3689c, hsa-miR-4749-5p, hsa-miR-19b-3p, hsa-miR-296-3p, hsa-miR-3157-5p, hsa-miR-548aj-3p, hsa-miR-1229-5p, hsa-miR-216a-3p, hsa-miR-371a-5p, hsa-miR-6506-5p, hsa-miR-4706, hsa-miR-4264, hsa-miR-6504-3p, hsa-miR-3197, hsa-miR-548ah-3p, hsa-miR-2467-3p, hsa-miR-450a-2-3p,
hsa-miR-6879-5p, hsa-miR-367-3p, hsa-miR-615-5p, hsa-miR-139-3p, hsa-miR-223-3p, hsa-miR-548h-5p, hsa-miR-548w, hsa-miR-6849-3p, hsa-miR-6134, hsa-miR-1226-5p, hsa-miR-6768-3p, hsa-miR-1307-3p, hsa-miR-8073, hsa-miR-4284, hsa-miR-619-5p, hsa-miR-4432, hsa-miR-8485, hsa-miR-519a-3p, hsa-miR-4430, hsa-miR-548y, hsa-miR-128-2-5p, hsa-miR-21-5p, hsa-miR-3190-5p, hsa-miR-4477a, hsa-miR-4747-3p,
hsa-miR-548ad-5p, hsa-miR-3122, hsa-miR-19a-3p, hsa-miR-4436b-3p, hsa-miR-4639-3p, hsa-miR-4468, hsa-miR-92b-3p, hsa-miR-1247-3p, hsa-miR-6852-5p, hsa-miR-129-5p, hsa-miR-1225-5p, hsa-miR-4327, hsa-miR-7114-3p, hsa-miR-769-5p, hsa-miR-657, hsa-miR-607, hsa-miR-130a-3p, hsa-miR-636, hsa-miR-4457, hsa-miR-548at-3p, hsa-miR-548ac, hsa-miR-497-3p, hsa-miR-6742-3p, hsa-miR-519b-3p, hsa-miR-511-3p,
hsa-miR-3664-5p, hsa-miR-1237-5p, hsa-miR-7843-5p, hsa-miR-548au-5p, hsa-miR-2682-3p, hsa-miR-3926, hsa-miR-1245b-3p, hsa-miR-6815-5p, hsa-miR-4795-3p, hsa-miR-20b-3p, hsa-miR-4799-5p, hsa-miR-181a-5p, hsa-miR-186-5p, hsa-miR-584-5p, hsa-miR-372-5p, hsa-miR-6760-5p, hsa-miR-155-5p, hsa-miR-665, hsa-miR-6876-5p, hsa-miR-559, hsa-miR-4267, hsa-miR-548au-3p, hsa-miR-4797-5p, hsa-miR-4716-5p, hsa-miR-93-3p,
hsa-miR-449a, hsa-miR-548j-5p, hsa-miR-6509-3p, hsa-miR-548bb-5p, hsa-miR-25-3p, hsa-miR-323a-5p, hsa-miR-6823-3p, hsa-miR-4316, hsa-miR-218-5p, hsa-miR-486-3p, hsa-miR-124-3p, hsa-miR-149-5p, hsa-miR-17-5p, hsa-miR-6835-3p, hsa-miR-6860, hsa-miR-4261, hsa-miR-7160-5p, hsa-miR-297, hsa-miR-34b-3p, hsa-miR-6839-5p, hsa-miR-3196, hsa-miR-3973, hsa-miR-4649-3p, hsa-miR-3180-3p, hsa-miR-196a-5p,
hsa-miR-4684-5p, hsa-miR-2278, hsa-miR-1255a, hsa-miR-587, hsa-miR-210-3p, hsa-miR-3677-5p, hsa-miR-519d-3p, hsa-miR-4522, hsa-miR-6781-3p, hsa-miR-92a-2-5p, hsa-miR-585-5p, hsa-miR-6131, hsa-miR-377-5p, hsa-miR-548bb-3p, hsa-miR-4726-3p, hsa-miR-4701-5p, hsa-miR-3713, hsa-miR-3184-3p, hsa-miR-4257, hsa-miR-4737, hsa-miR-4505, hsa-miR-16-5p, hsa-miR-491-3p, hsa-miR-23b-5p, hsa-miR-4684-3p,
hsa-miR-92a-1-5p, hsa-miR-18a-5p, hsa-miR-145-5p, hsa-miR-132-3p, hsa-miR-4796-3p, hsa-miR-615-3p, hsa-miR-548aa, hsa-miR-548ae-5p, hsa-miR-6771-5p, hsa-miR-34c-5p, hsa-miR-4650-5p, hsa-miR-526b-5p, hsa-miR-1255b-5p, hsa-miR-301a-3p, hsa-miR-548at-5p, hsa-miR-4475, hsa-miR-4256, hsa-miR-208a-5p, hsa-miR-1321, hsa-miR-520b-3p, hsa-miR-570-5p, hsa-miR-133a-5p, hsa-miR-1468-3p, hsa-miR-1301-3p, hsa-miR-6840-3p,
hsa-miR-29b-2-5p, hsa-miR-383-3p, hsa-miR-6769b-5p, hsa-miR-4691-3p, hsa-miR-6808-5p, hsa-miR-6769a-5p, hsa-miR-6894-5p, hsa-miR-548ab, hsa-miR-196b-5p, hsa-miR-202-3p, hsa-miR-6780a-5p, hsa-miR-548x-5p, hsa-miR-1264, hsa-miR-3665, hsa-miR-1910-5p, hsa-miR-5089-5p, hsa-miR-3128, hsa-miR-548am-3p, hsa-miR-6867-5p, hsa-miR-6736-3p, hsa-miR-142-3p, hsa-miR-4749-3p, hsa-miR-5004-3p, hsa-miR-4268, hsa-miR-876-3p,
hsa-miR-27b-3p, hsa-miR-548z, hsa-miR-4697-5p, hsa-miR-6500-3p, hsa-miR-331-3p, hsa-miR-548c-5p, hsa-miR-4504, hsa-miR-130b-3p, hsa-miR-106b-5p, hsa-miR-6794-3p, hsa-miR-129-1-3p, hsa-miR-6879-3p, hsa-miR-4645-5p, hsa-miR-5695, hsa-miR-548ap-5p, hsa-miR-6776-5p, hsa-miR-548av-3p, hsa-miR-4755-3p, hsa-miR-138-5p, hsa-miR-577, hsa-miR-4739, hsa-miR-5092, hsa-miR-484, hsa-miR-4511, hsa-miR-5696,
hsa-miR-1272, hsa-miR-3689d, hsa-miR-208b-5p, hsa-miR-548o-5p, hsa-miR-545-3p, hsa-miR-302b-3p, hsa-miR-4528, hsa-miR-197-3p, hsa-miR-548ae-3p, hsa-miR-6779-3p, hsa-miR-365a-5p, hsa-miR-1287-5p, hsa-miR-548a-5p, hsa-miR-7854-3p, hsa-miR-302e, hsa-miR-612, hsa-miR-580-3p, hsa-miR-548aw, hsa-miR-128-1-5p, hsa-miR-548g-3p, hsa-miR-3120-5p, hsa-miR-144-3p, hsa-miR-646, hsa-miR-4451, hsa-miR-567,
hsa-miR-4280, hsa-miR-1304-5p, hsa-miR-1303, hsa-miR-5584-5p, hsa-miR-583, hsa-miR-6787-5p, hsa-miR-3167, hsa-miR-488-3p, hsa-miR-548s, hsa-miR-6769a-3p, hsa-miR-8063, hsa-miR-103a-3p, hsa-miR-4717-5p, hsa-miR-454-3p, hsa-miR-6792-3p, hsa-miR-3163, hsa-miR-483-3p, hsa-miR-548m, hsa-miR-210-5p, hsa-miR-654-5p, hsa-miR-555, hsa-miR-20a-5p, hsa-miR-153-5p, hsa-miR-4687-5p, hsa-miR-1273h-5p,
hsa-miR-7856-5p, hsa-miR-381-5p, hsa-miR-3125, hsa-miR-499b-3p, hsa-miR-6077, hsa-miR-3187-3p, hsa-miR-6893-5p, hsa-miR-363-3p, hsa-miR-548c-3p, hsa-miR-3202, hsa-miR-3675-3p, hsa-miR-373-3p, hsa-miR-302a-5p, hsa-miR-492, hsa-miR-3065-3p, hsa-miR-548b-5p, hsa-miR-5693, hsa-miR-328-3p, hsa-miR-548as-5p, hsa-miR-125b-5p, hsa-miR-221-5p, hsa-miR-548aq-3p, hsa-miR-4323, hsa-miR-30b-3p, hsa-miR-4696,
hsa-miR-7704, hsa-miR-617, hsa-miR-6716-5p, hsa-miR-4537, hsa-miR-6877-5p, hsa-miR-7162-3p, hsa-miR-4536-5p, hsa-miR-5700, hsa-miR-6847-3p, hsa-miR-1225-3p, hsa-miR-2114-3p, hsa-miR-758-5p, hsa-miR-2110, hsa-miR-4652-5p, hsa-miR-4668-3p, hsa-miR-6848-3p, hsa-miR-205-5p, hsa-miR-6832-5p, hsa-miR-125a-5p, hsa-miR-3681-3p, hsa-miR-192-5p, hsa-miR-3173-3p, hsa-miR-6783-3p, hsa-miR-3116, hsa-miR-5698,
hsa-miR-106a-5p, hsa-miR-485-5p, hsa-miR-1825, hsa-miR-6818-5p, hsa-miR-370-3p, hsa-miR-548h-3p, hsa-miR-1290, hsa-miR-324-3p, hsa-miR-939-5p, hsa-miR-30d-5p, hsa-miR-6125, hsa-miR-30b-5p, hsa-miR-190a-3p, hsa-miR-4760-3p, hsa-miR-548ay-5p, hsa-miR-1827, hsa-miR-3929, hsa-miR-7977, hsa-miR-664b-3p, hsa-miR-6746-3p, hsa-miR-619-3p, hsa-miR-1-3p, hsa-miR-4496, hsa-miR-32-5p, hsa-miR-3150a-3p,
hsa-miR-218-2-3p, hsa-miR-1343-5p, hsa-miR-4632-5p, hsa-miR-520h, hsa-miR-4743-5p, hsa-miR-6516-5p, hsa-miR-379-5p, hsa-miR-1285-3p, hsa-miR-3613-3p, hsa-miR-548ap-3p, hsa-miR-652-5p, hsa-miR-7-5p, hsa-miR-548d-3p, hsa-miR-106a-3p, hsa-miR-3671, hsa-let-7b-5p, hsa-miR-4729, hsa-miR-19b-1-5p, hsa-miR-5787, hsa-miR-5583-3p, hsa-miR-3675-5p, hsa-miR-4679, hsa-miR-3135b, hsa-miR-2114-5p, hsa-miR-6073,
hsa-miR-4435, hsa-miR-320a-3p, hsa-miR-421, hsa-miR-3943, hsa-miR-4708-3p, hsa-miR-154-5p, hsa-miR-4735-5p, hsa-let-7f-5p, hsa-miR-514a-3p, hsa-miR-1915-3p, hsa-miR-7151-3p, hsa-let-7g-3p, hsa-miR-5589-5p, hsa-miR-4721, hsa-miR-3609, hsa-miR-877-3p, hsa-miR-6890-5p, hsa-miR-548j-3p, hsa-miR-6732-5p, hsa-miR-520e-3p, hsa-miR-548an, hsa-miR-623, hsa-miR-3916, hsa-miR-7849-3p, hsa-miR-4667-3p,
hsa-miR-205-3p, hsa-miR-3925-5p, hsa-miR-4642, hsa-miR-4306, hsa-miR-6764-5p, hsa-miR-20b-5p, hsa-miR-6085, hsa-miR-4282, hsa-miR-30e-5p, hsa-miR-744-5p, hsa-miR-302d-3p, hsa-miR-548as-3p, hsa-miR-1343-3p, hsa-miR-766-5p, hsa-miR-1227-3p, hsa-miR-147a, hsa-miR-126-5p, hsa-miR-301b-3p, hsa-miR-4493, hsa-miR-29b-1-5p, hsa-miR-92a-3p, hsa-miR-3908, hsa-miR-3141, hsa-miR-215-3p, hsa-miR-659-3p,
hsa-miR-3529-5p, hsa-miR-5000-5p, hsa-miR-513b-5p, hsa-miR-4307, hsa-miR-3175, hsa-miR-1182, hsa-miR-586, hsa-miR-4786-5p, hsa-miR-373-5p, hsa-miR-3616-3p, hsa-miR-6746-5p, hsa-miR-6851-5p, hsa-miR-4731-5p, hsa-miR-7847-3p, hsa-miR-181d-5p, hsa-miR-4774-5p, hsa-miR-320b, hsa-miR-1193, hsa-miR-526b-3p, hsa-miR-7851-3p, hsa-miR-449b-3p, hsa-miR-6763-5p, hsa-miR-6888-3p, hsa-miR-500b-3p, hsa-miR-6721-5p,
hsa-miR-6826-3p, hsa-miR-2467-5p, hsa-miR-6079, hsa-miR-939-3p, hsa-miR-4252, hsa-miR-890, hsa-miR-6499-3p, hsa-miR-524-5p, hsa-miR-100-5p, hsa-miR-33a-3p, hsa-miR-125b-2-3p, hsa-miR-548am-5p, hsa-miR-6882-5p, hsa-miR-371b-5p, hsa-miR-4786-3p, hsa-miR-182-5p, hsa-miR-506-5p, hsa-miR-4722-5p, hsa-miR-98-5p, hsa-miR-181c-5p, hsa-miR-6790-3p, hsa-miR-3689a-3p, hsa-miR-1233-5p, hsa-miR-3613-5p, hsa-miR-6778-3p,
hsa-miR-4789-5p, hsa-miR-513b-3p, hsa-miR-6816-5p, hsa-miR-6859-5p, hsa-miR-4756-3p, hsa-miR-4488, hsa-miR-6813-5p, hsa-miR-4330, hsa-miR-6505-3p, hsa-miR-514b-3p, hsa-miR-1252-5p, hsa-miR-6770-5p, hsa-miR-6856-5p, hsa-miR-31-5p, hsa-miR-4763-3p, hsa-miR-3692-3p, hsa-miR-501-5p, hsa-miR-4793-5p, hsa-miR-4677-3p, hsa-miR-4458, hsa-miR-548aj-5p, hsa-miR-365b-5p, hsa-miR-3937, hsa-miR-19b-2-5p, hsa-miR-548p,
hsa-miR-148b-3p, hsa-miR-196a-3p, hsa-miR-4770, hsa-miR-7973, hsa-miR-3192-5p, hsa-let-7i-5p, hsa-miR-5582-5p, hsa-miR-376a-2-5p, hsa-miR-6843-3p, hsa-miR-6511a-5p, hsa-miR-1207-5p, hsa-miR-6865-5p, hsa-miR-876-5p, hsa-miR-5692a, hsa-miR-548ba, hsa-miR-6765-5p, hsa-miR-1913, hsa-miR-6810-5p, hsa-miR-455-3p, hsa-miR-6884-5p, hsa-miR-375-3p, hsa-miR-675-5p, hsa-miR-335-5p, hsa-let-7d-5p, hsa-let-7c-5p,
hsa-miR-215-5p, hsa-miR-6739-3p, hsa-miR-361-5p, hsa-miR-603, hsa-miR-609, hsa-miR-500a-5p, hsa-miR-548t-3p, hsa-miR-4478, hsa-miR-6069, hsa-miR-5189-5p, hsa-miR-661, hsa-miR-6090, hsa-miR-4467, hsa-miR-6880-5p, hsa-miR-1253, hsa-miR-204-3p, hsa-miR-3674, hsa-miR-143-5p, hsa-miR-6771-3p, hsa-miR-30c-5p, hsa-miR-31-3p, hsa-miR-5196-3p, hsa-miR-520c-3p, hsa-miR-509-3p, hsa-miR-5580-3p,
hsa-miR-3177-5p, hsa-miR-3065-5p, hsa-miR-4767
